# Attention Deficit Disorder with Hyperactivity

Organism: Homo sapiens
Source: Harmonizome dataset CTD Gene-Disease Associations
Set type: disease
Association: gene-disease associations by manual literature curation
Measurement: association by literature curation

Genes (265):
TPH2, PTPRD, GRM5, GRM7, GRM1, DRD4, COMT, CHRNB2, SLC6A3, FGD1, DRD2, GRM8, GIT1, DRD5, CHRNA4, ADHD4, ADHD5, STS, ADHD6, ADHD1, TACR1, ADHD2, CNR1, ADHD3, FOS,
CYP2D6, BDNF, CAT, MAPK1, CYP3A4, EGR1, JUN, CASP3, TH, DRD1, ARC, NR3C1, HTR2C, DUSP1, GFAP, SLC6A4, SLC6A2, PRL, TNF, MAPK3, GSTP1, HMGCS1, CREB1, SLC22A2, NTRK2,
SOD1, MAOA, CYP1A2, CYP2C19, GRIN1, MAOB, HTR1A, CYP2B6, NPY, GRIN2B, POMC, FOSB, NFKB1, GAL, ERN1, GAP43, FABP1, CYP2E1, IL6, BCL2, STAT6, MAPK8, BAX, PAX8, GAD1,
DRD3, RELA, SYP, CASP9, HSP90AA1, DDIT3, HMOX1, NR4A1, SLC18A2, NFE2L2, HSPA5, PENK, HTR2A, HMGCR, GSTM1, CRH, HSPA8, TAAR1, AKT1, HDAC1, NUPR1, CTNNB1, HOMER1, ATF4, SLC2A3,
ABCB1, HSPA1A, PTGS2, NOS2, CCND1, SCD, PPP3CA, ADORA1, COX7C, ACHE, GSR, NOS1, PPARG, PRKCA, GDNF, DUSP6, CYP2C9, CYP3A5, JUNB, CAMK2A, GAPDH, CYP11A1, PDYN, XDH, ME1,
NR1I2, TFRC, SNCA, KCNH2, IL1B, XBP1, STAR, SOD2, LSS, CYP1A1, CDH1, SCARB1, EIF2AK3, APOA2, DBH, AIFM1, TJP1, AR, HTR1B, PPP3CB, FAS, PPP3R2, RGS2, GABRA1, EFNA2,
SLC1A3, GSTT1, PRKCB, GPAM, EFNA1, CRP, STIP1, MAP2K1, IL10, MAP2, NTS, VEGFA, PDIA6, SOAT1, CBL, PRKCG, LEP, GSK3A, CXCL2, PARP1, INHBE, PER2, PPP1R15A, CDK5, INHA,
DNAJA2, UBB, SREBF1, SYT5, KCNN2, EYA2, ADRA1B, TTR, FASN, TAC1, IGFBP1, IFNG, MAPT, POR, NQO1, CKB, ELOVL6, ADORA2A, PLCD4, EFNB3, DNAJC7, VCAM1, NFKBIA, PSMC4, ACSL5,
TP53, BID, LARGE1, NR1H3, SERPINA3, DNAJB9, CYP2A6, MSMO1, GRIA2, PPP2R5A, GRIN2A, PRKCD, GCLC, CFH, CCL2, RFC1, NR4A2, FN1, GSTA4, MYC, FNDC4, SMARCE1, FDFT1, IL1A, ALPP,
SREBF2, ACACB, HSPD1, NR0B2, ADIPOR2, CASP2, IGF1, GRK6, NACC1, ATP2A2, POU5F1, GLUL, GDPD3, GSK3B, MAP2K7, GPX2, RPP21, RARA, KCNJ6, CTNND1, NDUFA5, ARNT, APEX1, RGS4, ABCC3,
UBC, VWF, ACACA, GJA1, DNAJC8, CD82, HTR6, ATP6V1B2, BCL2L11, ASNS, GMFB, ANGPTL4, SLC1A1, TXNIP, CEBPB

Link: http://ctdbase.org/detail.go?type=disease&acc=MESH:D001289
